# Neurofibrosarcoma

Organism: Homo sapiens
Source: Harmonizome dataset DisGeNET Gene-Disease Associations
Set type: disease
Association: gene-disease associations curated from genetic association studies
Measurement: genetic association by data aggregation from genome-wide association and other genetic association studies

Genes (20):
BRAF G6PD GSTP1 HTRA1 IL4 INSRR MAP2K1 MXI1 NF1 NGF NRAS PTPN11 QPCT RASA1 RGS6 SH3PXD2A SYN1 TCL1B TP53 TSHZ1

Link: https://www.disgenet.org/browser/0/1/0/C0206729
